Organism: Homo sapiens
Source: Harmonizome dataset Pathway Commons Protein-Protein Interactions
Set type: interacting protein
Association: protein-protein associations from low-throughput or high-throughput protein-protein interaction data
Measurement: association by data aggregation

Genes (9):
- AKAP1 (A-kinase anchoring protein 1)
- AKAP8 (A-kinase anchoring protein 8)
- CDK2AP1 (cyclin dependent kinase 2 associated protein 1)
- MUC5B (mucin 5B, oligomeric mucus/gel-forming)
- MUC7 (mucin 7, secreted)
- RASSF6 (Ras association domain family member 6)
- SOD2 (superoxide dismutase 2)
- STK3 (serine/threonine kinase 3)
- STK4 (serine/threonine kinase 4)

Set: AMY1A
amylase, alpha 1A (salivary). Amylases are secreted proteins that hydrolyze 1,4-alpha-glucoside bonds in oligosaccharides and polysaccharides, and thus catalyze the first step in digestion of dietary starch and glycogen. The human genome has a cluster of several amylase genes that are expressed at high levels in either salivary gland or pancreas. This gene encodes an amylase isoenzyme produced by the salivary gland. Alternative splicing results in multiple transcript variants encoding the same protein. [provided by RefSeq, Jul 2008] (NCBI Entrez Gene Database, 276)
Link: http://www.ncbi.nlm.nih.gov/gene/276
